Disease: autosomal recessive nonsyndromic deafness 114
Species: Drosophila melanogaster
Database: Alliance of Genome Resources disease annotations
Description: An autosomal recessive nonsyndromic deafness characterized by congenital profound sensorineural hearing loss that has material basis in homozygous or compound heterozygous mutation in the GRAP gene on chromosome 17p11.2.
Identifier: DOID:0111642
Synonyms: autosomal recessive deafness 114; DFNB114; hearing loss, autosomal recessive 114
Parent terms: is a autosomal recessive nonsyndromic deafness
Evidence codes: IEA electronic annotation

Associated genes (1):
- drk (downstream of receptor kinase): implicated, CEA (drk<ΔP24>|P{UAS-hGRAP.311.HA}unspecified) PMID:30610177; CEA (drk<ΔP24>) PMID:30610177; CEA (drk<14-7>|drk<6>) PMID:30610177; 1 more | implicated via orthology, IEA based on GRAP (Hsa)
